deoxyhypusine monooxygenase activity
Xenopus laevis, Gene Ontology annotations

Catalysis of the reaction: protein N6-(4-aminobutyl)-L-lysine + donor-H2 + O2 = protein N6-((R)-4-amino-2-hydroxybutyl)-L-lysine + acceptor + H2O.

Identifier: GO:0019135
Synonyms: deoxyhypusine hydroxylase activity
Parent terms: is a monooxygenase activity; is a oxidoreductase activity, acting on paired donors, with incorporation or reduction of molecular oxygen; is a catalytic activity, acting on a protein
Aspect: molecular function
Evidence codes: IEA electronic annotation; ISS sequence or structural similarity

Genes annotated directly (1):
- dohh.L (deoxyhypusine hydroxylase L homeolog): enables, IEA; ISS
